Organism: Homo sapiens
Source: Enrichr library DisGeNET
Set type: genes associated with a disease
Resource: https://www.disgenet.org

Genes (383):
HSD17B6, GGTLC3, COX4I1, GATM, COX15, COX6C, IARS2, GLRX5, PMPCA, UQCRH, TPK1, HLCS, NDUFS7, SDHB, COA6, NDUFB3, GFM1, SLC25A4, ERCC6L2, CLPP, MTFMT, COX6B1, MB, ASIP, NPTX2,
XPNPEP3, NDUFA1, PRKCD, NDUFS6, LYRM4, UQCRFS1, ATAD3A, CHKB, DLST, WFS1, NDUFC1, SDHAF1, ALDH1B1, ATPAF2, DYM, SLC25A22, MRPL44, CASP3, FH, NDUFB5, TARS2, APRT, SLC25A40, NDUFB8, C3,
IBA57, NDUFS2, LACTB, HARS2, SDS, ASPM, ETFDH, NDUFAF4, TANGO2, SIRT1, SERPINA1, SDHC, APTX, COQ4, COX7B2, MTOR, COX6A1, RNASEH1, MECR, PDK3, PDP1, NDUFAF1, TNPO1, COX10, CDK5,
C1QBP, OXA1L, ACAD9, COA1, ALB, POLG2, CRYZ, COX7C, NDUFS4, SAMHD1, ABCB7, ALDH2, PDSS1, PITRM1, NDUFA3, SLC25A6, OPA1, TDP1, SUCLA2, NDUFB4, MTPAP, GDF15, MFF, NDUFS3, BCS1L,
AARS2, CHMP1B, MT-CYB, TIMM17A, YARS2, COL4A1, MPV17, FBXL4, COQ9, NDUFAF2, ABAT, NADK2, IDH3B, GFM2, MRPS22, EIF2S3, SARS2, PTCD1, UQCRC2, GDAP1, GATB, PDHA1, MT-TF, PDHB, NDUFS8,
SLC25A42, TIMM8A, CEP89, DNM2, SARDH, NDUFV2, FXN, RRM2B, TRE-TTC3-1, NDUFB2, HCCS, GFER, CANT1, SDHAF2, NDUFS1, UQCRQ, TNF, TRMU, BTD, MFN2, NDUFB10, SURF1, SDHA, GGTLC4P, DCC,
NDUFAF6, TRIT1, NDUFA10, HSPB1, COX5A, NDUFA5, TRAP1, GTPBP3, NARS2, NOTCH3, SLC25A46, TYMP, SLC25A19, COQ8B, GGT1, MT-ATP6, TXNRD1, FDX2, GATC, NDUFA2, MT-ND4, LYRM7, MRPL3, MRPL40, CPT2,
CLPB, MGME1, PNPLA4, ATAD3B, FOXRED1, PDK1, MDH2, DNM1L, TXN2, ROPN1L, EARS2, ECSIT, TMEM126A, SOD2, CERS6, NDUFB7, COA5, A1CF, LETM1, SPG7, NDUFV3, COX7A1, UQCRB, DARS2, MAPKAP1,
NFS1, MARS2, RPTOR, TWNK, COX7B, NDUFB11, SOAT1, PNPLA8, NDUFAF5, SRRT, NDUFA12, FBP2, SCO2, RTN4IP1, UQCRC1, RMND1, MPC1, QARS, HSPA9, ASPA, MRPL12, AFG3L2, ARSA, ATG5, SCO1,
HSPD1, NUBPL, COQ8A, HSD17B10, NDUFB6, NRF1, PPA2, GGTLC5P, NOS2, AIFM1, MRPS23, IER3IP1, TACO1, NDUFAB1, NDUFA6, NDUFA9, VARS2, DLD, DHTKD1, NDUFAF3, POP1, KARS1, COXFA4, CPOX, LIAS,
MT-ND5, ANO10, TMEM70, AGK, EIF3K, COX5B, GARS1, SFXN4, NOL3, TIMM44, SLC19A3, WARS2, COQ2, TMEM126B, METTL17, CHCHD10, FGF21, CARS2, SLC25A13, TFPI, UCP2, BOLA3, MT-TK, PNPT1, TRMT5,
GGT2P, HTRA2, SLC25A26, ECHS1, LRPPRC, E4F1, PARS2, FASTKD2, PUS1, LIPT2, FLAD1, TTC19, NNT, MICU1, CD200, OPA3, MTRFR, PANK2, DGUOK, PAX6, PET100, UQCC3, DLAT, NDUFA8, HSPB2,
UQCC2, BOLA2, NDUFC2, ISCA2, GLUD1, RARS2, SUCLG2, COX14, NAXE, OGDH, NDUFA7, ROBO3, COX7A2, QRSL1, MT-TA, HSPB3, HMGCL, COX20, MT-CO2, PDP2, PRPF6, PDK4, SLC39A8, SLC25A12, TSFM,
NFU1, PDHX, COA3, SLC25A38, NDUFS5, STAT2, SDHD, PDK2, PDSS2, FDXR, DNAJC19, PDPR, DPYD, SIRT3, ACO2, SUCLG1, ETHE1, COQ7, COX4I2, COA8, TIMM50, SLC19A2, ELAC2, TAFAZZIN, MRPS7,
MRPS34, TOP3A, FARS2, NDUFA13, LARS2, TRMT10C, COQ6, NDUFB9, TK2, C19orf12, BOLA1, TUFM, NDUFV1, LONP1, VPS13C, HIBCH, COX8A, SERAC1, MTO1, CYC1, PYCR1, MTERF1, MT-TL1, SACS, MRPS16,
CYCS, LIPT1, POLG, PPARGC1A, DNA2, ISCU, NDUFA11, TRNT1

Gene list: Mitochondrial Diseases
